Gene set: gsc
Species: Homo sapiens
Database: Harmonizome dataset GeneRIF Biological Term Annotations
Description: goosecoid homeobox. This gene encodes a member of the bicoid subfamily of the paired (PRD) homeobox family of proteins. The encoded protein acts as a transcription factor and may be autoregulatory. A similar protein in mice plays a role in craniofacial and rib cage development during embryogenesis. [provided by RefSeq, Jul 2008] (NCBI Entrez Gene Database, 145258)
Set type: biological term
Association: gene-biological term associations from literature-supported statements describing functions of genes
Measurement: association by literature curation

Genes (7):
- ABCG2 (ATP binding cassette subfamily G member 2 (JR blood group))
- BNC2 (basonuclin zinc finger protein 2)
- GSC (goosecoid homeobox)
- HMMR (hyaluronan mediated motility receptor)
- SORCS1 (sortilin related VPS10 domain containing receptor 1)
- TRIM33 (tripartite motif containing 33)
- WDR72 (WD repeat domain 72)
